# gap junction channel activity

Organism: Drosophila melanogaster
Source: Gene Ontology annotations
Aspect: molecular function
Evidence codes: IBA biological aspect of ancestor; IC inferred by curator; IDA direct assay; IMP mutant phenotype; ISS sequence or structural similarity

A wide pore channel activity that enables a direct cytoplasmic connection from one cell to an adjacent cell. The gap junction can pass large solutes as well as electrical signals between cells. Gap junctions consist of two gap junction hemi-channels, or connexons, one contributed by each membrane through which the gap junction passes.

Genes annotated directly (8):
- Inx2 (Innexin 2): enables, IDA PMID:10888681; IC PMID:19038051; IBA
- Inx3 (Innexin 3): enables, IDA PMID:10888681; IC PMID:19038051; IBA
- Inx5 (Innexin 5): enables, ISS; IBA
- Inx6 (Innexin 6): enables, IBA
- Inx7 (Innexin 7): enables, IBA
- ogre (optic ganglion reduced): enables, IC PMID:19038051; IBA
- shakB (shaking B): enables, IMP PMID:19084406; IMP PMID:9428764; IBA
- zpg (zero population growth): enables, IC PMID:19038051; IBA

Identifier: GO:0005243
Synonyms: innexin channel activity
Parent terms: is a wide pore channel activity
Child terms with annotated genes: gap junction hemi-channel activity (1)
